# Abnormal sex determination

Organism: Homo sapiens
Source: Enrichr library DisGeNET
Set type: genes associated with a disease
Resource: https://www.disgenet.org

Genes (13):
- POR (cytochrome p450 oxidoreductase)
- VAMP7 (vesicle associated membrane protein 7)
- SOX9 (SRY-box transcription factor 9)
- GATA4 (GATA binding protein 4)
- MAP3K1 (mitogen-activated protein kinase kinase kinase 1)
- WWOX (WW domain containing oxidoreductase)
- NR0B1 (nuclear receptor subfamily 0 group B member 1)
- WT1 (WT1 transcription factor)
- HSD3B2 (hydroxy-delta-5-steroid dehydrogenase, 3 beta- and steroid delta-isomerase 2)
- DMRT3 (doublesex and mab-3 related transcription factor 3)
- SRY (sex determining region Y)
- ZFPM2 (zinc finger protein, FOG family member 2)
- NR5A1 (nuclear receptor subfamily 5 group A member 1)
